# MP_SPARSE_VIBRISSAE

Organism: Mus musculus
Source: MSigDB 2026.2.Mm, Mammalian Phenotype Ontology

few and widely spaced stiff hairs that project from the face around the nose of most mammals, and which act as touch receptors

Members (7):
Ctnnb1 Ctsl Foxn1 Gtf2ird1 Hephl1 Spink5 Vdr

Exact source: MP:0001283
